Organism: Gallus gallus
Source: Gene Ontology annotations
Aspect: cellular component
Evidence codes: IEA electronic annotation; ISS sequence or structural similarity

Genes annotated directly (1):
- PCNA (proliferating cell nuclear antigen): part of, IEA; ISS

GO term: PCNA-p21 complex
A protein complex that contains the cyclin-dependent protein kinase inhibitor p21WAF1/CIP1 bound to PCNA; formation of the complex inhibits DNA replication.
Identifier: GO:0070557
Parent terms: is a nuclear protein-containing complex
